Disease: syndromic X-linked intellectual disability type 10
Species: Rattus norvegicus
Database: Alliance of Genome Resources disease annotations
Description: A syndromic X-linked intellectual disability characterized by mild intellectual deficit associated with choreoathetosis and abnormal behaviour that has material basis in mutation in the HSD17B10 gene on chromosome Xp11.22.
Identifier: DOID:0060810
Synonyms: 17beta-hydroxysteroid dehydrogenase type 10 deficiency; 17-Beta-Hydroxysteroid Dehydrogenase X Deficiency; 2-Methyl-3-Hydroxybutyric Aciduria; 2-Methyl-3-Hydroxybutyryl-CoA Dehydrogenase Deficiency; 3-Hydroxy-2-Methylbutyryl-CoA Dehydrogenase Deficiency; 3-Hydroxyacyl-CoA Dehydrogenase II Deficiency
Parent terms: is a syndromic X-linked intellectual disability; is a lipid metabolism disorder; is a Dyskinesias
Evidence codes: IEA electronic annotation

Associated genes (1):
- Hsd17b10 (hydroxysteroid (17-beta) dehydrogenase 10): implicated via orthology, IEA based on HSD17B10 (Hsa), scu (Dme)
